Organism: Saccharomyces cerevisiae S288C
Source: Gene Ontology annotations
Aspect: biological process
Evidence codes: IBA biological aspect of ancestor; IDA direct assay; IEA electronic annotation; IGI genetic interaction; IMP mutant phenotype; IPI physical interaction

Genes annotated directly (9):
- HGH1 (Hgh1p): involved in, IMP PMID:30876804; IMP PMID:30876805
- CNS1 (HSP70/90 family co-chaperone CNS1): acts upstream of or within, IMP PMID:30876805
- HSP82 (Hsp90 family chaperone HSP82): involved in, IDA PMID:10564510; IMP PMID:9371781
- HSP60 (chaperone ATPase HSP60): involved in, IMP PMID:1978929
- MDJ1 (Mdj1p): involved in, IMP PMID:8168133
- ZPR1 (zinc finger-containing protein ZPR1): involved in, IMP (has input UniProtKB:P02994) PMID:36630955
- ROT1 (Rot1p): involved in, IMP PMID:18508919; IPI with BIG1 PMID:18508919; IPI with KRE6 PMID:18508919; IEA; 1 more
- EMW1 (tetratricopeptide repeat-containing protein EMW1): involved in, IGI with EFT2 PMID:41806041
- YDJ1 (type I HSP40 co-chaperone YDJ1): involved in, IMP PMID:10567418

Further genes annotated to more specific terms (10):
- ACL4 (Acl4p)
- BTT1 (CCR4-NOT core subunit BTT1)
- CHP1 (ribosome-associated Tef1p biogenesis chaperone CHP1)
- EGD1 (Egd1p)
- EGD2 (Egd2p)
- SSB1 (Hsp70 family ATPase SSB1)
- SSB2 (Hsp70 family ATPase SSB2)
- SSZ1 (ribosome-associated complex protein SSZ1)
- TEL2 (Tel2p)
- ZUO1 (zuotin)

GO term: 'de novo' protein folding
The process of assisting in the folding of a nascent peptide chain into its correct tertiary structure.
Identifier: GO:0006458
Synonyms: nascent chain protein folding
Parent terms: is a protein folding
Child terms with annotated genes: 'de novo' cotranslational protein folding (10)
